Transcription factor: ZNF696 (zinc finger protein 696)
Species: Homo sapiens
Database: ChEA3, Enrichr query co-occurrence library
Content: the 300 genes that most often appear with the factor in gene lists submitted for enrichment analysis

Co-occurring genes (299):
EGR1, NCOA3, HOOK2, HHAT, BHLHE40, PXDN, MYC, TOP1MT, PLEC, PDPK1, POPDC1, ID1, LRIG1, POLR1G, GDF15, GLI4, TRAF3, DDIT4, ZNF623, ZFP41, ST3GAL1, GNPDA1, AURKB, EXOSC4, CTDSP2,
POLR1B, PKN1, TRIB1, DNPEP, NDRG1, DUSP5, PTP4A3, HOOK1, KLF6, MELTF, AGO2, FANCA, PYCR3, RRS1, ABCB1, FSCN1, SRCAP, PLPPR3, JUNB, CBX4, CHD6, JUN, AEN, FASN, ZC3H3,
AHNAK, RECQL4, ZNF517, PRNP, SMIM29, ZNF7, NR5A1, MCL1, FEM1C, SOX4, ZNF251, RUNX1, FOS, ZFTRAF1, CDKN1A, TRIM8, JARID2, PTCH1, ITM2C, GSE1, DDR2, SLC7A5, EEF1D, IER5L, PUF60,
GADD45B, SACK1H, NEURL1, KLF4, TNRC18, MRPS12, RHPN1, TIGD5, CELSR1, PRKCSH, SCRIB, KLF10, LRRC14, CDK6, IRF1, BOP1, RNASE12, SLCO4A1, CEBPB, ARID1A, MNT, OSER1, JRK, CCND1, PHLDA1,
ZNF74, PMEPA1, ZBTB7B, ID3, THEM6, ARID3A, FOSL2, EPPK1, SLC33A2, CCDC86, ARHGAP39, PIGU, TOMM40, DUSP6, SMAD7, BBC3, NOTCH1, MRPL41, DHRS3, KCTD11, UBTF, PTK2, TRMT61A, PFKFB3, SOX12,
PITRM1, SOX9, GATD3, WDR4, FOSL1, IER5, FJX1, MRTFA, ADM, ASAP1, CEBPD, TWNK, TFAP4, NFIA, JUND, CDT1, SNAPC4, THBS1, TSKU, IRS2, GTPBP4, TONSL, CFLAR, LOXL2, FOXO3,
SPRED2, ZFP36L1, ZMIZ1, CD44, TRIB3, CHD7, STC2, PGF, KIFC2, BCL2L1, SOX13, TGIF2, SERPINH1, NFIX, SMAD3, SLC45A4, CPSF1, KLF9, ACTB, AZIN1, ZNF707, DDOST, TPM4, H2AX, SLC16A3,
CYRIB, SLC3A2, MXI1, E2F2, KDM6B, PTMA, BYSL, ZFP36L2, TCF7L2, NR4A2, RERE, ILF3, MIDN, RRM2, DENND3, SLC39A4, POLR2D, NCOR2, CASZ1, DHX8, GRWD1, FGFR1, NFIC, CITED2, SPHK1,
MXD4, FOXK1, MKNK2, JADE2, VEGFA, PMAIP1, ZNF786, BTG2, LMNA, EFNA1, MAD1L1, PLXNA1, DUSP4, BCL9L, PATZ1, TSC22D1, YWHAZ, TSNARE1, HS6ST1, REPIN1, RARA, LAMA5, SOCS3, VGLL4, FOSB,
GATAD2A, IER2, SGK1, ZBTB7A, CNN2, RPTOR, ID2, NAPRT, NOL4L, IL6R, FBXL6, PTBP1, SRC, HNRNPU, NIBAN2, EXOSC2, ABR, USP36, PIK3R1, MCM4, WDR74, FTH1, SLC1A5, MAZ, SLC19A1,
EGFR, EXT1, LY6E, ZNF250, CCNF, TCF7L1, PUS1, FLNB, ZMYND8, ZFHX3, ZNF692, IER3, ZNF217, SLC52A2, RBM38, ATF3, COL5A1, CDC25B, ARHGEF2, AGRN, KCTD15, MT2A, ETS1, SMAD6, LRATD2,
BCL6, LFNG, CXXC5, KIF14, NAV1, RRP15, EFHD2, TTYH3, FOXC1, IRF2BPL, ZNF787, JAG1, KLHL21, MLF2, CCND2, ZFPM1, DUSP7, FLNA, MYH9, FOXP4, TGIF1, SPRY2, KIF2C, ARMC5
